Set: Congenital human immunodeficiency virus
Species: Homo sapiens
Database: Enrichr library Rare Diseases AutoRIF Gene Lists
Set type: genes associated with a disease
Resource: https://amp.pharm.mssm.edu/geneshot/

Genes (262):
LMO2, HLA-B, ITCH, DCAF1, CCR2, DUT, KIT, STAT3, G6PD, TES, LMNA, CFTR, AKT2, PAPOLA, AGPAT2, GPI, CR2, DOLK, RRH, VDR, ACVRL1, TOLLIP, TNN, ABCC2, CBLIF,
VWF, RAG1, C4B, FGF21, STIM1, C2, HAX1, CLCA1, DST, HP, MOS, IKZF2, CXCL11, IL6, PTGS2, MMACHC, CARD9, MGMT, NEB, BOLL, EEF1A1, RAG2, IL10, CD27, BTK,
FOXP3, HDAC1, FKBP4, PIGF, CIDEC, MARCO, PML, LARS1, VEGFC, GAL, ABCG2, CEL, SLC46A1, POLL, BMPR2, SRF, RBX1, AASS, GHRH, CXCR4, NARS1, UNC13D, TERT, CCL5, HLA-G,
SRI, BCR, HLA-DQB1, POR, ADAMTS13, KIR2DS3, PLIN1, CD244, STXBP1, STXBP2, PGF, C5, HLA-A, IL21R, POMC, MIP, TNFRSF4, SLC6A4, GATA1, C3, CAD, FOS, ADA, AHR, CDC37,
GALT, IL17F, HLA-DPB1, CD7, BAX, CYP3A4, POLI, CD86, RIOX2, DCPS, CD2, SAG, B2M, AXL, TG, MARS1, IL17C, C4A, VIP, TMC8, TAP1, KCNK3, CYP3A5, STAT1, HLA-DRB1,
FGF2, CAV1, CD38, CD48, GDA, C6, CFP, TLR4, TRO, MTM1, PAM, INS, FAU, DOCK8, TNF, CRP, BAD, CUL4A, AFM, MAG, CCL4, GAN, TAT, CASP3, CBL,
OTC, CD40, RECQL5, PPARGC1A, CAVIN1, CD52, LAMTOR2, CD5, BSCL2, ADO, MYH9, FKBP5, TDH, ABCB1, AFP, VEGFA, TSR2, CD4, MAL, CCL2, ATP2A2, ACTA1, IFNG, TANK, ABO,
TMC6, LAT, TNC, MOGS, KLRK1, STH, CD34, ERAS, GFAP, CD14, CD226, CCL3, INVS, KCNQ1, HAL, CD83, SH2D1A, PSMB8, CXCL8, CD24, PAH, POLE, CCR5, SAMHD1, F8,
MYC, CD19, SERPING1, TTPA, DTL, IL4, PSD, DR1, BID, PRF1, PIP, SPINK5, APLN, MTOR, FCGR3B, PVR, CCR7, NTM, CXCR5, ARC, PPARG, SCD, MT-ATP6, IL2, IDE,
C9, HLA-C, MOK, AGL, C7, NODAL, IGFBP3, EVL, PREP, WRN, CD80, SKI, MBP, FYN, TPO, ZMPSTE24, CD46, ABR, IL21, TLR2, MAPT, IL13, EPO, STX11, ENDOU,
TEK, CXCL12, IFNGR1, MPL, GATA2, KIN, MBL2, PDF, NAT2, TGFB1, RHO, FABP4
